Cellular Response to Sterol (GO:0036315)
Homo sapiens, Enrichr library GO Biological Process 2026

Set type: genes annotated to a Gene Ontology biological process
Resource: http://www.geneontology.org/

Genes (15):
INSIG2, CES1, GPR155, GPLD1, DYNAP, RORA, SMO, CYP7A1, LRP6, PTCH1, MLC1, RORC, OSBPL7, INSIG1, NFE2L1
